microRNA set: response to glucose (GO:0009749)
Species: Rattus norvegicus
Database: miEAA, GO Annotations indirect mature

microRNAs (31):
- rno-miR-1-3p
- rno-miR-103-3p
- rno-miR-107-3p
- rno-miR-124-3p
- rno-miR-132-3p
- rno-miR-133a-5p
- rno-miR-141-3p
- rno-miR-144-3p
- rno-miR-17-5p
- rno-miR-181a-5p
- rno-miR-190a-5p
- rno-miR-19b-3p
- rno-miR-206-3p
- rno-miR-20a-5p
- rno-miR-21-3p
- rno-miR-21-5p
- rno-miR-212-3p
- rno-miR-216a-5p
- rno-miR-221-3p
- rno-miR-222-3p
- rno-miR-24-3p
- rno-miR-26a-5p
- rno-miR-26b-5p
- rno-miR-30a-5p
- rno-miR-30c-5p
- rno-miR-338-3p
- rno-miR-350
- rno-miR-351-5p
- rno-miR-378a-3p
- rno-miR-383-5p
- rno-miR-433-3p
